SPOCD1
Homo sapiens, miEAA, miRTarBase mature

microRNAs (4):
hsa-miR-124-3p hsa-miR-365a-3p hsa-miR-365b-3p hsa-miR-4290
